Organism: Mus musculus
Source: Enrichr library Allen Brain Atlas
Set type: genes expressed above or below the brain average in a brain structure
Resource: http://www.brain-map.org/

Up-regulated or higher (301):
Armc3, Cpvl, Mrpl54, Asb17, Gpr183, Qtrt2, Dmp1, C3ORF62, Ccdc110, Uts2, Cmc1, Phf6, Tsks, Tm2d1, Mogs, Pigo, Kcnj14, Dsc1, Or4c3, Chd9, Spata21, Ppig, Cdx4, KIAA0586, Cep290,
Nsrp1, Ermp1, Saxo6, Gemin7, Ubr1, Glis2, Sdf2, Eif1ad, Slc45a4, Clec4n, Rhof, Serpine1, Igsf10, Glrx, Diaph1, H1f6, Hhatl, Adamts14, P2rx6, Cpne3, Smc1a, ZNF449, Jak1, Slc25a30, Hat1,
Dhrs13, Tmem207, Ddx10, Abca1, Bcas1, Sftpc, Kcnmb1, Ostf1, Lsm3, Snrnp25, Cd151, Itpr2, Pfn3, C2cd2, Chpf, Ndufs6, Mrpl22, Gem, Eef1akmt2, Dmrt3, Scamp2, Ino80d, Mtor, Surf2, M6pr,
Tmem81, Hoxc10, Ddx59, Snip1, Ncf1, Mtif3, Cda, Mbnl1, Fbln7, Glyat, Phox2b, Cdca7, Gpr107, Fermt3, Zmat1, Fgd1, Epc2, Cyb5r2, Mutyh, Atp5mf, Kctd15, Megf11, Med21, Scaper, Parp2,
Thnsl1, Rgr, Mrpl46, Pkn3, Pde11a, Rnaseh2c, C17ORF99, Unc5cl, Mtf2, Fes, Fbxo5, Mtap, Slc35h1, Tmprss12, Muc5b, Slc7a2, Ttk, Lrrc26, Tab3, Helq, Itga9, Lipa, Agtr2, ZNF420, Plscr5,
Hccs, P2ry2, Fam8a1, Zdhhc1, Rad1, Tti2, Paqr4, Scamp1, Wdr81, Tmem126b, Coq10a, Fdxr, Scrn2, Cep152, Nif3l1, Fbxl18, Ms4a5, Pals1, Ganc, C17ORF58, Rpain, Zc3hc1, Tmem43, Sem1, Thrsp,
Fchsd2, Ssbp1, Gpx1, Krt13, Timm8a1, Mphosph9, Orc1, Shisal2b, Lrp5, Gucy2d, Tsen15, Zfp654, Traf3ip3, Tas1r3, Cidec, Nrg3, TPD52L3, Jkamp, Gal3st1, Hibch, Spdya, Elmod2, Rpp30, Peds1, Pcyox1l,
Il1rl1, Smad6, N4bp2, Trim72, Mrpl47, Jakmip2, Zmym1, Hgsnat, Ufd1, Erich1, Sele, Smc6, Robo1, Vamp3, Ddx47, Hars1, C11ORF73, Eral1, Esyt1, Bcl2, Lpcat2, Hmgxb4, Polg2, Hpn, Senp5,
Crygn, Tmem86b, Vipr2, Trex2, Gpsm1, Cast, Sec31a, Rhbdd3, Mtm1, Pard3b, Nol9, Ppl, Fbxw10, Ube3d, Wdr59, Ramac, Chodl, Batf, Ankrd16, Tbc1d5, Parva, Rxfp2, Sgca, C18ORF8, Tapt1,
Recql, Tyw1, Rabl2, B3galt5, Ankrd9, Dusp22, Gmpr, Fbxo40, Nipbl, Tmem87a, Sowahd, Ube2v2, Rbak, Esrp2, Abca9, C3ORF20, Adamts3, Slc2a8, Evpl, Klk14, Plcd4, Gsr, Nbas, Il13ra2, Tnni1,
Dqx1, Ttc36, Ooep, Vsx1, Triap1, Pemt, Tnfsf13b, Arhgap9, Dis3, Tceal7, Slc27a2, Golt1a, ZNF454, Nek9, Eci2, Itga2, Gxylt1, Agps, Dach2, Rpgrip1l, Ube2l6, Rasip1, Ap1ar, Mrps2, Zfp511,
Ints2, Tyw2, Kctd10, Zfand2a, Cenpl, Fam120b, Gstm3, Msh2, Mrm1, MAGEA11, Tal2, Rel, Cfl2, Mep1b, Tcf15, Slc38a9, Kbtbd3, Nhs, Pias4, ZNF566, Kcnrg, Gdap2, Pms2, Tas1r1, Khk,
Ccna2

Down-regulated or lower (300):
Lox, Slc25a47, Slc13a2, Klf6, Actl7b, Rnf186, Actn2, Exoc6, Boll, ZNF286A, Mkrn1, Vangl1, Ccr8, Frmpd2, TRIM6-TRIM34, Vwa3a, Pgk2, Zbtb8a, Prph2, Prkaa2, Pon2, Pla1a, Tdp1, Kcnh6, Ugt1a1,
Cybb, Umod, Mycbp, Bicdl2, Enpp3, Fgd6, Ston1, Lrriq4, Tspan10, Crisp2, Uggt2, Kcp, Dcdc5, Tcp11l2, Sap30bp, Tph2, Myod1, Krcc1, Catsperg2, Tfap2d, Or5i1, Mustn1, Tnfrsf8, Ltbp1, Nupr1,
Large2, Dnase1l3, Rbm4b, Aebp1, Hacd4, Omp, Trem1, Acmsd, Hacl2, Mtfr1, Hnf4g, Ccdc134, Cbx7, Tbc1d21, Tpm3, Susd5, Bpifb2, OR2T8, Fxyd1, Zpld1, Uhrf1, Smagp, Cox4i2, Kcng3, Dnmt3l,
Fsd2, Or51i2, Tnfaip8l1, Fos, Ugt2b5, Epsti1, Tspan15, Suclg2, Fcgr2b, Tpsg1, C17ORF74, Micos10, C9ORF43, Prdm6, Bnip2, Ano2, Cdc42ep2, Acvr2b, Arl6, Gtsf1l, Necap2, C3ORF52, Tmem236, Capsl, ZNF778,
Or51d1, Fancb, Cpne2, Syce1, Pkp4, Crabp2, Or4m1, Myom3, Mycbpap, Tmem179b, Ptx4, Gfpt2, Taar9, Id2, Tmem95, Arhgap42, Fam110d, Pnrc2, Zfp354a, Bex4, Psmb8, Dapk2, Gldc, Lysmd3, Npas2,
Olah, Fbxw4, Cldn4, Ucp1, Gemin4, C6ORF15, Rlbp1, Osgep, Tmem164, Hook1, Slc6a3, Rad51ap1, Marveld1, Slc66a2, Cdc6, Med7, Trat1, Hhat, Tmem47, Lhfpl1, Lcn10, Ccdc180, Lama4, Col8a1, Gpr161,
Dusp2, Zfp667, Serpinb11, Sema3g, Nudt6, Slc25a18, Myo1e, Smad2, Pou2af3, Pcca, Alg9, Pou5f1, Cntnap3, Steap3, Ncf2, Cldn6, Dph3, CSHL1, Gpr142, Nlrc5, Dennd10, Kcne5, Cys1, Wdr86, Adamtsl1,
OR1L6, Alg3, Rgs8, Rfesd, Cdc42ep4, Sh3bp2, C1qtnf2, Hpcal4, Mrgprx2, OR5J2, Gata6, Zswim3, Slc25a43, Scn3b, Rcn1, Bcl9, Plac1, Lcn6, OR1S1, Actl9, Themis, Lrrc52, Tom1, Poglut2, Itgae,
Morn2, Hoxb1, Usp12, Fer1l5, Cideb, Uqcrq, Nt5c, Hyal1, Zbtb8b, Psmb10, Lrrk2, Sh3yl1, Gata3, Nfkbil1, Myl12b, Pamr1, Cd300e, Dapl1, Eif4enif1, Samd11, Nek8, Pdp2, Tent5b, Rbpms, Crybb2,
Fzd2, Unc5d, Ccnb2, Ifne, Nt5dc3, Lhfpl2, Fancl, Garin1b, Ccl1, Ctsh, Senp1, Cndp1, Lgsn, Tmem119, Cpne5, Smtn, Arl4a, Fancc, Rin1, Spns3, D2hgdh, Crip1, Zfp14, Slc25a38, Fam181b,
Mei1, Fbp2, Or10q1, Unk, Ppef1, Stra6, Etaa1, Lingo2, Pcolce, Ifrd2, Tmem53, C16ORF78, C3ar1, Rassf1, Bpifa1, Glce, Slc22a15, Pf4, Ccn5, Meig1, Fblim1, Ppef2, Klrb1, COMMD3-BMI1, DUSP13,
Gpx8, Bspry, Tmem171, Fgf6, Dppa2, Hrh2, Cabp2, Polr2d, Col8a2, Shisa2, Tmem239, Trib3, Or56a3, Pdcd1, ZNF616, Slc12a7, Il16, Nlrp12, Rbm39, Pcdhac1, Pcdhga7, Syt8, Slc1a3, Slc4a1ap, P2rx2

Set: r3 part of dorsal parvicellular reticular formation
